# Saethre-Chotzen syndrome

Organism: Homo sapiens
Source: GenCC gene-disease validity submissions

Genes (2):
- FGFR2 (fibroblast growth factor receptor 2): strong (autosomal dominant, Genomics England PanelApp)
- TWIST1 (twist family bHLH transcription factor 1): definitive (autosomal dominant, ClinGen) PMID:1240778 PMID:8968762; strong (autosomal dominant, Genomics England PanelApp); strong (autosomal dominant, Labcorp Genetics (formerly Invitae)) PMID:10749989 PMID:11977182; definitive (autosomal dominant, Laboratory for Molecular Medicine); 3 more

Identifier: MONDO:0007042
